# PD232802

Organism: Homo sapiens
Source: Probes & Drugs

Targets (5):
- FFP: biochemical pActivity 5.45
- HPGD (15-hydroxyprostaglandin dehydrogenase): biochemical pActivity 4.65
- HSD17B10 (hydroxysteroid 17-beta dehydrogenase 10): biochemical pActivity 4.7
- PHKA2 (phosphorylase kinase regulatory subunit alpha 2): biochemical pActivity 5.42
- TGR: biochemical pActivity 5.6
